# germ line

Organism: Caenorhabditis briggsae
Source: WormBase anatomy annotations

cell line which early in development becomes differentiated from the remaining somatic cell line, and alone has the potential to undergo meiosis and form gametes.

Genes expressed here (5):
- Cbr-csr-1 (Protein CBR-CSR-1): WBPaper00046163
- Cbr-gld-1 (Protein CBR-GLD-1): WBPaper00025000
- Cbr-glp-1 (Protein CBR-GLP-1): WBPaper00004520
- Cbr-pop-1 (Protein CBR-POP-1): WBPaper00032323
- Cbr-skn-1 (Protein CBR-SKN-1): WBPaper00032323

Identifier: WBbt:0005784
Parent terms: is a Cell; is a Tissue; part of reproductive system
